chr20 50585786 50614785
Homo sapiens, miEAA, miRBase Cluster precursor

microRNAs (2):
- hsa-mir-1302-5
- hsa-mir-645
